Organism: Homo sapiens
Source: Probes & Drugs

Targets (4):
- CA2 (carbonic anhydrase 2): biochemical pActivity 5.07
- CAN2: biochemical pActivity 5.95
- MTCA1: biochemical pActivity 4.99
- NCE103: biochemical pActivity 5.97

Compound: PD217936
